Organism: Homo sapiens
Source: Rat Genome Database disease ontology annotations
Evidence codes: IAGP association of genotype and phenotype

Genes annotated directly (1):
- PDXK (pyridoxal kinase): IAGP from ClinVar; IAGP from OMIM; IAGP from ClinVar PMID:25741868

Disease: Charcot-Marie-Tooth Disease Type 6C
Identifier: DOID:9000872
Synonyms: CMT6C; hereditary motor and sensory neuropathy type VIC; hereditary motor and sensory neuropathy type VIC, with optic atrophy; HMSN6C; HMSN VIC
Parent terms: is a Charcot-Marie-Tooth disease type 6
